# Sp1

Organism: Mus musculus
Source: miEAA, NPInter mature

microRNAs (6):
mmu-miR-135a-5p, mmu-miR-29b-3p, mmu-miR-15a-3p, mmu-miR-452-3p, mmu-miR-1224-5p, mmu-miR-7a-5p
